GO term: N-terminal protein amino acid methylation
Species: Candidozyma auris
Database: Gene Ontology annotations
Description: The methylation of the N-terminal amino acid of a protein.
Identifier: GO:0006480
Parent terms: is a protein methylation; is a N-terminal protein amino acid modification
Aspect: biological process
Evidence codes: IEA electronic annotation

Genes annotated directly (1):
- B9J08_000393: acts upstream of or within, IEA
